Organism: Rattus norvegicus
Source: Gene Ontology annotations
Aspect: molecular function
Evidence codes: IBA biological aspect of ancestor; ISO sequence orthology

Genes annotated directly (1):
- Gpr143: enables, IBA; ISO

GO term: L-DOPA receptor activity
Combining with L-DOPA to initiate a change in cell activity. L-DOPA is the modified amino acid (2S)-2-amino-3-(3,4-dihydroxyphenyl) propanoic acid, and is the precursor to dopamine, norepinephrine (noradrenaline) and epinephrine.
Identifier: GO:0035643
Synonyms: L-beta-(3,4-Dihydroxyphenyl)alanine receptor activity
Parent terms: is a neuropeptide receptor activity
